Organism: Danio rerio
Source: FishEnrichr library WikiPathways 2018
Set type: genes taking part in a curated pathway

Genes (12):
gad1b, ache, th, pah, aanat1, hdc, gad2, chata, comta, ddc, tph1a, dbh

Set: Biogenic Amine Synthesis WP154
